Transcription factor: DLX3 (distal-less homeobox 3)
Species: Homo sapiens
Database: ChEA3 tissue library, lung
Content: genes co-expressed with the factor in samples of this tissue

Co-expressed genes (300):
RP11-350E12.5, RBBP8P1, ANKRD34A, FOXI2, LMOD2, UCN3, MAFA, RP11-329N22.2, KLF15, AC004019.10, GDF7, STAR, ERLIN2, IFNL3P1, OR7E148P, WBP11P1, NTNG2, RP11-638L3.4, AC092638.2, ARK2C, RP5-928E24.4, GAD2, AICDA, ADAMTS18, HS3ST3B1,
PMEL, CRB1, AFF2, RP1-296G17.3, GAN, TTF2, DUSP8P1, VN1R87P, PROP1, RP11-54D18.2, RP11-191L9.5, DPPA5, GSTA10P, AC008694.3, LLNLF-136C3.1, SLC25A6P1, U40455.1, DUSP8P2, RP11-290L1.6, RP1-142F18.2, OR52E3P, OR4G11P, REXO1L8P, NF1P7, MED15P6,
POU4F2, GPR45, CBX3P9, CYP1D1P, PCDH8P1, AC019178.3, ACTR3BP6, TBR1, TGM6, RP11-1223D19.5, RP5-837O21.2, ADCYAP1R1, NOVA1, TNRC18P3, HS3ST4, THAP12P6, TMEM252, SLITRK2, RP11-417L14.1, RIPPLY3, RLIMP2, BCL10, AC060834.2, RASA4B, IBA57,
ZIC2, PCBD2, PRAMEF33, SLC22A7, GARIN1B, DUX4L9, NLRP4, RP11-333A23.2, CCDC179, DLX6, OR8B5P, SH2D7, POU3F3, RS1, PLEKHG7, GAPDHP52, RPS2P45, UCP3, FAM110D, RP4-791K14.2, MEIOSIN, ADPRHL1, SPATA31D1, KRTAP4-16, NOXRED1,
POM121L9P, UBE3D, AC026369.1, PROCA1, PAK5, RP11-252A24.2, SPDYE7P, HAO2, NAA11, SKIDA1, CTD-2062F14.2, DNAJB5P1, GRIA4, RPL23AP35, FOXB1, ENPP7, TRAF6P1, RP11-65E22.2, CHTOP, ZNF602P, SYT12, MIR9-1HG, CTB-47B11.1, OR7E37P, RP11-159K7.1,
AFMID, ADRB1, KCNS2, LHFPL3, SYCP3, YBX1P10, HMGB1P20, CSPG5, RP11-90H3.2, CHRD, RP11-15K19.2, AC008686.1, CRIPT, GABRA1, AC002429.5, RP11-700P18.2, DPF1, KB-1980E6.2, CTC-479C5.12, ATP8A2, USP27X, FIS1, GPATCH4, RPL23P2, PURG,
ZNF688, ANKRD20A9P, PPIAL4G, CKS1BP3, RP11-172F4.2, HMGB1P11, HMGB1P5, RPS19P3, MAS1, RP11-552F3.12, CELF5, AC074141.3, CXXC4, TRMT9B, MSX1, FOXD2, AC004386.4, RFXAP, CIAO3, MTND4P20, STRN3, MTCO1P24, R3HDM2P2, GDF5-AS1, ABC7-42418200C9.1,
PEAK3, TMPRSS11B, KDM3B, PRODH2, ZNF492, B4GALT2, DSTNP1, PSD4, PHB1P9, PFN1P1, MOBP, ALG14, AC104306.1, RAB26, TUBAL3, RPL5P22, AC026271.5, TEX2, RP11-333E13.4, DCAKD, SFI1, HAUS2, PTMA, RP11-628J14.1, TRDN,
FAM180B, EXOSC6, PROSER3, TMEM41A, CASKIN1, EPO, RPL5P5, JAKMIP2, HSP90AB2P, FANCD2, AQR, SENP2, AC083899.1, SEPTIN7P7, AC115115.4, RP11-364B6.2, BAIAP3, DMRTB1, AC110754.3, SLC25A5P9, CST8, IRGC, DUTP4, IGKV3OR22-2, CBX1P5,
RP11-51E20.1, GOLGA2P6, KLF8P1, MEP1AP4, OR4K5, RP5-964H19.2, PXYLP1, NIFKP4, RP11-558F24.2, RPL6P21, KYNUP3, CFAP251, ZNF589, MICA, G2E3, RP11-959F10.5, UPP2, AC140725.8, RP11-425L10.1, RPS3AP46, SLC24A5, ZNF285, MTND5P28, FAM86JP, ASGR1,
ACTG1P16, ZNF44, SLC29A4P1, MYL11, RPL29P2, RP11-124L9.2, ZNF649, RP1-131F15.2, CCKBR, NMNAT2, MDGA2, RND2, HINT3, CALM2P2, FUT2, SLC16A11, AC096664.1, AC006987.6, GSTM5, LMX1A, BOD1L2, SGPL1, SLC25A48, LCE1B, RPL23AP22,
DUX4, PFN4, CENPUP2, SERPINE3, TCEANC, RP11-350G24.2, CDKL1, LILRA5, IFT22, FAM197Y9, TLCD2, RP11-527L4.9, AP1S3, ZNF705D, RAB13, EPHA6, DPEP3, SRRM3, POU5F1P5, SETP22, NCLN, MYO16, TSLIG3B, RPLP0P2, FOXG1
